Curated Gene Ontology annotations of one organism
Evidence codes: EXP inferred from experiment; IDA direct assay; IMP mutant phenotype; IPI physical interaction; ISA sequence alignment; ISS sequence or structural similarity

D-glucose transmembrane transport (biological process, GO:1904659)
- LEPBI_I1613 (Sugar transporter SemiSWEET): involved in, IMP PMID:25186729

bacterial-type flagellum-dependent swarming motility (biological process, GO:0071978)
- flbD (Flagellar protein FlbD): involved in, ISA PMID:29061663

glycerol metabolic process (biological process, GO:0006071)
- glpK (Glycerol kinase): involved in, ISS

D-glucose transmembrane transporter activity (molecular function, GO:0055056)
- LEPBI_I1613: enables, IMP PMID:25186729

glycerol kinase activity (molecular function, GO:0004370)
- glpK: enables, ISS

protein homodimerization activity (molecular function, GO:0042803)
- LEPBI_I1613: enables, IPI with UniProtKB:B0SR19 PMID:25186729

membrane (cellular component, GO:0016020)
- LEPBI_I1613: located in, IDA PMID:25186729

plasma membrane (cellular component, GO:0005886)
- LEPBI_I1613: located in, EXP PMID:25186729
- feoB (Fe(2+) transporter FeoB): located in, ISS

Organism: Leptospira biflexa serovar Patoc strain 'Patoc 1 (Paris)'
